Organism: Homo sapiens
Source: Harmonizome dataset Reactome Pathways 2024
Set type: pathway
Association: protein-pathway associations from curated pathways
Measurement: association by literature curation

Genes (90):
EEF1A1, EEF2, FAU, RPL10, RPL10A, RPL10L, RPL11, RPL12, RPL13, RPL13A, RPL14, RPL15, RPL17, RPL18, RPL18A, RPL19, RPL21, RPL22, RPL22L1, RPL23, RPL23A, RPL24, RPL26, RPL26L1, RPL27,
RPL27A, RPL28, RPL29, RPL3, RPL30, RPL31, RPL32, RPL34, RPL35, RPL35A, RPL36, RPL36A, RPL36AL, RPL37, RPL37A, RPL38, RPL39, RPL39L, RPL3L, RPL4, RPL41, RPL5, RPL6, RPL7, RPL7A,
RPL8, RPL9, RPLP0, RPLP1, RPLP2, RPS10, RPS11, RPS12, RPS13, RPS14, RPS15, RPS15A, RPS16, RPS17, RPS18, RPS19, RPS2, RPS20, RPS21, RPS23, RPS24, RPS25, RPS26, RPS27, RPS27A,
RPS27L, RPS28, RPS29, RPS3, RPS3A, RPS4X, RPS4Y1, RPS4Y2, RPS5, RPS6, RPS7, RPS8, RPS9, RPSA, UBA52

Gene set: Peptide chain elongation
Link: https://reactome.org/PathwayBrowser/#/R-HSA-156902
